# Retinopathy of Prematurity

Organism: Homo sapiens
Source: Enrichr library DisGeNET
Set type: genes associated with a disease
Resource: https://www.disgenet.org

Genes (63):
- AGTR1 (angiotensin II receptor type 1)
- EEF1E1 (eukaryotic translation elongation factor 1 epsilon 1)
- NDP (norrin cystine knot growth factor NDP)
- VEGFA (vascular endothelial growth factor A)
- ATRAID (all-trans retinoic acid induced differentiation factor)
- NRP1 (neuropilin 1)
- EPAS1 (endothelial PAS domain protein 1)
- CETP (cholesteryl ester transfer protein)
- ANGPT2 (angiopoietin 2)
- IL1B (interleukin 1 beta)
- HGF (hepatocyte growth factor)
- MIR17 (microRNA 17)
- CCNA2 (cyclin A2)
- IGFBP3 (insulin like growth factor binding protein 3)
- NOS3 (nitric oxide synthase 3)
- IL5 (interleukin 5)
- UBE2I (ubiquitin conjugating enzyme E2 I)
- SESN2 (sestrin 2)
- IGF1R (insulin like growth factor 1 receptor)
- NOX1 (NADPH oxidase 1)
- FLT1 (fms related receptor tyrosine kinase 1)
- IGF1 (insulin like growth factor 1)
- TNF (tumor necrosis factor)
- TPPP2 (tubulin polymerization promoting protein family member 2)
- NOS1 (nitric oxide synthase 1)
- NRP2 (neuropilin 2)
- LAMTOR1 (late endosomal/lysosomal adaptor, MAPK and MTOR activator 1)
- IHH (Indian hedgehog signaling molecule)
- PPARGC1A (PPARG coactivator 1 alpha)
- LPA (lipoprotein(a))
- SERPINF1 (serpin family F member 1)
- CFL1 (cofilin 1)
- KDR (kinase insert domain receptor)
- GAP43 (growth associated protein 43)
- EDN1 (endothelin 1)
- PPP3CA (protein phosphatase 3 catalytic subunit alpha)
- HIF1A (hypoxia inducible factor 1 subunit alpha)
- NOS2 (nitric oxide synthase 2)
- ZNF197 (zinc finger protein 197)
- EPOR (erythropoietin receptor)
- CCN1 (cellular communication network factor 1)
- BDNF (brain derived neurotrophic factor)
- PNPLA2 (patatin like domain 2, triacylglycerol lipase)
- PRL (prolactin)
- MAFK (MAF bZIP transcription factor K)
- AGT (angiotensinogen)
- HLF (HLF transcription factor, PAR bZIP family member)
- JAM3 (junctional adhesion molecule 3)
- COL18A1 (collagen type XVIII alpha 1 chain)
- ADRB3 (adrenoceptor beta 3)
- TEAD4 (TEA domain transcription factor 4)
- ACE (angiotensin I converting enzyme)
- EPO (erythropoietin)
- LRP5 (LDL receptor related protein 5)
- GP1BA (glycoprotein Ib platelet subunit alpha)
- TBX5 (T-box transcription factor 5)
- NAA15 (N-alpha-acetyltransferase 15, NatA auxiliary subunit)
- FZD4 (frizzled class receptor 4)
- H3P12 (H3 histone pseudogene 12)
- CDKN2C (cyclin dependent kinase inhibitor 2C)
- CCL5 (C-C motif chemokine ligand 5)
- ICAM1 (intercellular adhesion molecule 1)
- LPAR1 (lysophosphatidic acid receptor 1)
